Organism: Homo sapiens
Source: ChEA3 tissue library, skin
Content: genes co-expressed with the factor in samples of this tissue

Co-expressed genes (300):
EN2, SCRT1, DPYSL5, POU3F2, GBX2, SOX1, POU3F4, NCAN, PRTG, KLHDC8A, APC2, CTNND2, CRB2, CELF3, CNTFR, SMOC1, SOX3, CKB, KCNC1, CNPY1, SEMA5B, PCDH19, CPNE4, RFX4, EFCC1,
RP11-216N14.5, TMEM151B, ILDR2, SPSB4, LRRC55, IGDCC3, LRRC4B, NES, HNRNPUP1, POU3F3, GSX1, COL2A1, TTYH1, IGFBPL1, PEG10, MARCKSL1, PCDH8, RHBDL3, ST6GALNAC5, LRRTM3, MACROH2A2, CACNG4, BRSK2, ST8SIA2, TUBA1A,
NKAIN4, NXPH1, DPYSL4, DCC, EPCIP, TOX3, BTBD17, SOX11, TAAR3P, RP11-364B14.3, CTXN1, PLCH1, PAX5, TRAPPC13P1, MMD2, DTX4, BASP1P1, LY6H, SHD, PREX1, TMEM121B, PTPRZ1, NRGN, PCDH15, NEFM,
MSI1, GREB1L, TMEM200C, CCDC177, RP1-161N10.1, RGMA, ANKRD63, WSCD1, SEPTIN3, CTC-398G3.6, KCNQ2, EFNA2, SOX21, KCNH8, RPRML, PTPRD, APLP1, CRMP1, MDK, NEFL, KLHL14, LMNB1, MTTP, GREB1, PTPRN2,
ILF3, STMN3, GAP43, DBX1, GXYLT1P3, BSN, FXYD6, FIGNL2, MEX3A, UBE2SP1, PRDM12, CACNG7, TAGLN3, TUBB2B, PNMA2, MGAT3, CNIH2, LGI2, HMGN2P6, TSPAN11, ZBTB12, MLC1, CSPG5, LPL, FGFBP3,
ZIC1, PPM1E, OR5AK4P, PTN, TIMELESS, PATZ1, MAPK10, CADM4, KISS1R, ZNF423, HMGN2P3, NXPH2, TSPAN18, GALP, MCM2, SIPA1L2, SORBS2, CRABP1, LYPD1, MANEAL, NR5A1, OR5AK2, BHLHE23, FOXP4, B4GALNT4,
EWSR1, KIF1B, SNX18P13, NXF4, LRIG1, PBX2, NASP, GRM3, TMSB15A, CBX2, DCAF12L2, SNAI1P1, FAM171A2, SALL2, CENPV, FREM1, LLGL1, ADGRL2, HMGN2P15, GDF1, ASCL1, EZH2, CALY, TRIM24, ABTB2,
SLC8A3, HIC2, MCM7, CPLX1, RP11-96L14.8, TTBK1, ZNF48, SMARCB1, KCNJ4, NEUROG3, MED15P8, LIG1, ZSCAN1, SLC35F1, RP11-341A11.3, NONO, SNRPGP2, PARP1, ISYNA1, NECAB2, DOT1L, MTCL3, SNRNP200, PODXL2, TRIM53CP,
CRISPLD1, HNRNPD, OLIG1, CPSF7, ASB12, SFPQ, TENM3, POLE, MYH10, FYN, NLGN3, FOXD4L4, RP11-1221G12.2, DHFR, SOX8, NEUROG1, MAGI1, FUS, SMARCA4, ZNF664, C2orf72, CNN2P2, PSD, WDR6, KLHL25,
MSI2, IGF2BP1, DCHS1, FABP7, GNG4, SOX2, ARVCF, SMO, CKS1BP3, SMARCD1, PTOV1, EN1, SPRY2, AC060834.2, CYTH2, SHC3, MDC1, RP11-424C20.2, FAM222A, GDI1, TMPO, ELFN1, TYMS, KHDRBS1, FZD3,
SF1, ARHGAP33, CPLX2, DHX9, SLAIN1, PSPC1, PLCG1, HDAC2, EPB41, EFNB3, B4GALNT1, TCF3, ANP32A, ABAT, ASPNAT, SRRT, PHF21B, OLFM3, CERS1, TMEM198, CDO1, PRR36, CDH2, CCNJ, E2F1,
RGS8, HNRNPAB, LRRC4, C1QL4, SALL1, RCN2, RP11-56P9.5, LL0XNC01-240C2.1, TRIM49B, SMC1A, TRIM48, NSD2, NELL2, KHSRP, DYNLL2, SEC14L1, SNX18P4, DPF1, USP11, SDK2, AC007326.9, SHISA3, ELAVL1, DIO3, H2AX

Transcription factor: NEUROG2 (neurogenin 2)
